GO0031000 response to caffeine
Mus musculus, miEAA, miRWalk GO mature

microRNAs (11):
- mmu-let-7b-5p
- mmu-miR-145a-5p
- mmu-miR-15a-5p
- mmu-miR-17-5p
- mmu-miR-181a-5p
- mmu-miR-24-3p
- mmu-miR-26a-5p
- mmu-miR-340-5p
- mmu-miR-425-5p
- mmu-miR-758-3p
- mmu-miR-7b-5p
